Organism: Gallus gallus
Source: Gene Ontology annotations
Aspect: biological process
Evidence codes: IBA biological aspect of ancestor; IEA electronic annotation; ISS sequence or structural similarity

Genes annotated directly (5):
- EOGT: involved in, ISS
- OGT: involved in, IEA; IBA
- POMGNT2: involved in, ISS; IEA
- POMK (protein-O-mannose kinase): involved in, IEA; IBA; ISS
- ST6GALNAC2 (ST6 N-acetylgalactosaminide alpha-2,6-sialyltransferase 2): involved in, IBA; IEA; ISS

Genes annotated directly: involved in, IBA; IEA (6):
B3GALNT2, GALNT10, GALNT2, GALNT3, GALNT7, GALNTL6

Genes annotated directly: involved in, IEA (9):
C1GALT1C1, FKTN, MGAT5B, POMGNT1, POMT1, POMT2, TET2, TET3, XXYLT1

Genes annotated directly: involved in, IBA (9):
A4GNT GALNT11 GALNT12 GALNT14 GALNT15 GALNT16 GALNT9 POGLUT1 WBSCR17

Further genes annotated to more specific terms (63):
- GALNT18 (polypeptide N-acetylgalactosaminyltransferase 18)
- SLC35B2 (solute carrier family 35 member B2)
- CHSY3 (chondroitin sulfate synthase 3)
- CHST12 (carbohydrate sulfotransferase 12)
- EXT2 (exostosin glycosyltransferase 2)
- TMTC3 (transmembrane and tetratricopeptide repeat containing 3)
- HS3ST1 (heparan sulfate-glucosamine 3-sulfotransferase 1)
- HS3ST3A1 (heparan sulfate-glucosamine 3-sulfotransferase 3B1)
- KDELC2 (KDEL motif containing 2)
- TMEM260 (transmembrane protein 260)
- EXT1 (exostosin glycosyltransferase 1)
- CSGALNACT2 (chondroitin sulfate N-acetylgalactosaminyltransferase 2)
- FUT8 (fucosyltransferase 8)
- CHST13 (carbohydrate sulfotransferase 13)
- HS6ST1 (heparan sulfate 6-O-sulfotransferase 1)
- POFUT1 (protein O-fucosyltransferase 1)
- GXYLT2 (glucoside xylosyltransferase 2)
- B3GAT1 (beta-1,3-glucuronyltransferase 1)
- A0A8V0Z1U8
- CHPF2 (chondroitin polymerizing factor 2)
- NDST4 (N-deacetylase and N-sulfotransferase 4)
- NDST3 (N-deacetylase and N-sulfotransferase 3)
- NDST1 (N-deacetylase and N-sulfotransferase 1)
- DSE (dermatan sulfate epimerase)
- XYLT2 (xylosyltransferase 2)
- TMTC4 (transmembrane and tetratricopeptide repeat containing 4)
- TMTC2 (transmembrane and tetratricopeptide repeat containing 2)
- XYLT1 (xylosyltransferase 1)
- HS3ST4 (heparan sulfate-glucosamine 3-sulfotransferase 4)
- HS3ST1L (heparan sulfate glucosamine 3-O-sulfotransferase 1-like 1)
- LARGE2 (LARGE xylosyl- and glucuronyltransferase 2)
- HS3ST6 (heparan sulfate-glucosamine 3-sulfotransferase 6)
- HS6ST2 (heparan sulfate 6-O-sulfotransferase 2)
- HS2ST1 (heparan sulfate 2-O-sulfotransferase 1)
- HS3ST5 (heparan sulfate-glucosamine 3-sulfotransferase 5)
- CHSY1 (chondroitin sulfate synthase 1)
- EXTL1 (exostosin like glycosyltransferase 1)
- EXTL3 (exostosin like glycosyltransferase 3)
- GLCE (glucuronic acid epimerase)
- UGDH (UDP-glucose 6-dehydrogenase)
- LARGE1 (LARGE xylosyl- and glucuronyltransferase 1)
- B3GALT6 (beta-1,3-galactosyltransferase 6)
- B3GAT1L (beta-1,3-glucuronyltransferase 1 like)
- DPM1 (dolichyl-phosphate mannosyltransferase subunit 1, catalytic)
- FUT6 (fucosyltransferase 6)
- NDST2 (N-deacetylase and N-sulfotransferase 2)
- COLGALT1 (collagen beta(1-O)galactosyltransferase 1)
- GCNT1 (glucosaminyl (N-acetyl) transferase 1)
- TMTC1 (transmembrane and tetratricopeptide repeat containing 1)
- B3GAT3 (beta-1,3-glucuronyltransferase 3)
- A0A8V0XQM5
- POFUT2 (protein O-fucosyltransferase 2)
- CSGALNACT1 (chondroitin sulfate N-acetylgalactosaminyltransferase 1)
- CHPF (chondroitin polymerizing factor)
- KDELC1 (KDEL motif containing 1)
- B3GLCT (beta 3-glucosyltransferase)
- RXYLT1 (ribitol xylosyltransferase 1)
- A0A1D5P9Q8
- GXYLT1 (glucoside xylosyltransferase 1)
- LOC121108177 (fukutin related protein)
- ISPD (isoprenoid synthase domain containing)
- CHST3 (carbohydrate sulfotransferase 3)
- CHST7 (carbohydrate sulfotransferase 7)

GO term: protein O-linked glycosylation
A glycoprotein biosynthetic process starting with the covalent linkage of carbohydrate or carbohydrate derivative unit via a glycosidic bond to the oxygen atom of a serine, threonine, hydroxylysine, hydroxyproline or tyrosine side chain in a protein, which can be further elongated with the sequential addition of sugar units resulting in the formation of a protein O-linked glycan.
Identifier: GO:0006493
Synonyms: protein amino acid O-linked glycosylation
Parent terms: is a glycoprotein biosynthetic process
Child terms with annotated genes: protein O-linked glycosylation via N-acetylgalactosamine (10); protein O-linked glycosylation via mannose (15); protein O-linked glycosylation via fucose (5); protein O-linked glycosylation via glucose (6); protein O-linked glycosylation via galactose (1); protein O-linked glycosylation via xylose (41)
